high molecular weight kininogen deficiency
Danio rerio, Alliance of Genome Resources disease annotations

A blood coagulation disease characterized by deficiency of high molecular weight kininogen but not of low molecular weight kininogen resulting in abnormal surface-mediated activation of fibrinolysis that has material basis in homozygous or compound heterozygous mutation in the KNG1 gene on chromosome 3q27.3. Both high and low molecular weight kininogen are encoded by the KNG1 gene.

Identifier: DOID:0111676
Synonyms: congenital high-molecular-weight kininogen deficiency; Fitzgerald trait; Flaujeac Factor Deficiency; HMWK Deficiency; total kininogen deficiency
Parent terms: is a autosomal recessive disease; is a Inherited Blood Coagulation Disease
Evidence codes: IEA electronic annotation

Associated genes (1):
- kng1 (kininogen 1): implicated via orthology, IEA based on KNG1 (Hsa)
